cellular response to granulocyte colony-stimulating factor
Rattus norvegicus, Gene Ontology annotations

Any process that results in a change in state or activity of a cell (in terms of movement, secretion, enzyme production, gene expression, etc.) as a result of a granulocyte colony-stimulating factor stimulus.

Identifier: GO:1990643
Parent terms: is a cellular response to cytokine stimulus; is a response to granulocyte colony-stimulating factor
Aspect: biological process
Evidence codes: IEP expression pattern

Genes annotated directly (1):
- Fga (fibrinogen alpha chain): involved in, IEP PMID:9488469
